deoxycytidine kinase activity (GO:0004137)
Mus musculus, miEAA, GO Annotations indirect mature

microRNAs (2):
mmu-miR-3065-5p, mmu-miR-338-5p
